negative regulation of hydrolase activity
Homo sapiens, Harmonizome dataset GO Biological Process Annotations 2023

Any process that stops or reduces the rate of hydrolase activity, the catalysis of the hydrolysis of various bonds. (Gene Ontology, GO_0051346)

Link: http://amigo.geneontology.org/amigo/term/GO_0051346
Set type: biological process
Association: gene-biological process associations from curated gene annotations
Measurement: association by literature curation

Genes (48):
APCS, APOA2, ARFGEF1, ARL2, ATP5IF1, BCAS3, CAMK2A, CHP1, CPEB2, CST3, CST7, CSTA, CSTB, CTSB, DAB2IP, ECM1, EGLN1, EPPIN, FICD, FZD10, GCHFR, GMIP, GNAT1, GPSM1, HRAS,
KLRK1, LRCH1, LRRK2, MAPK7, NEIL1, NOS1, PITX3, PLIN5, PLXNB3, RASA4, RCC2, RDX, RRP1B, SERPINA5, SERPINB3, SERPINB4, SH3BP4, SLC39A14, TERF2, TMED2, URI1, USP17L2, WNK1
